Organism: Canis lupus familiaris
Source: Gene Ontology annotations
Aspect: biological process
Evidence codes: IEA electronic annotation

Genes annotated directly (2):
- CCL19 (C-C motif chemokine ligand 19): involved in, IEA
- CCR7 (C-C motif chemokine receptor 7): involved in, IEA

GO term: CCL19-activated CCR7 signaling pathway
The series of molecular signals initiated by the binding of the C-C chemokine CCL19 to a C-C chemokine type 7 receptor (CCR7) on the surface of a target cell, and ending with the regulation of a downstream cellular process, e.g. transcription.
Identifier: GO:0038119
Synonyms: CCL19-activated CCR7 signalling pathway
Parent terms: is a chemokine (C-C motif) ligand 19 signaling pathway; is a C-C chemokine receptor CCR7 signaling pathway
